# allergic contact dermatitis

Organism: Homo sapiens
Source: Harmonizome dataset DISEASES Text-mining Gene-Disease Association Evidence Scores
Set type: disease
Association: gene-disease associations from automated text-mining of biomedical literature
Measurement: association by text-mining

A contact dermititis that is an allergic skin reaction to foreign chemical or substances leading to red, itchy, weepy reaction where the skin has come into contact with a substance that the immune system recognizes as foreign. (Human Disease Ontology, DOID_3042)

Genes (164):
CD4, CCL27, CCR10, ICAM1, ECPAS, SARS1, CCL17, MS4A2, FBXO17, HECA, TAC1, CXCR3, FLG, PDCL2, IL4, CD86, CXCL10, NPS, VNN3P, CD80, NAT1, LIM2, IL1A, RORC, IL31,
MMD, IL10, CCR6, MRGPRD, JAM2, FUT7, FOXP3, CCR7, PIGC, TRIM16, NELFCD, CXCL9, CSF2, KEAP1, NELL2, IFNK, IL1B, CCL2, CD83, TNF, CCR5, C3AR1, CCL5, PLA2G5, CISH,
SELE, CXCL11, ORM2, VCAM1, LCE3C, LCE3B, TARS1, CD1D, IL2, IVL, TACR1, ADCYAP1, NRL, TRPA1, CD69, CD1E, CD40, S100A9, SELPLG, HRH1, CCL22, CALCA, PRF1, C5AR2, NCR1,
ETS2, FBXO2, CCL8, MVD, PPARA, MME, SMOX, CD44, LORICRIN, FBLN2, CD28, ORM1, IL5, HRH4, ACD, TLR4, EOMES, IL4R, TRPV1, IL17C, PAOX, PPARG, STAT1, CCL21, MIR27B,
CCL3, AADACL3, CD276, DCT, OSMR, PYCARD, CD200R1, BTLA, CUTA, PIP, ITGAL, ITGA4, RPS6KA5, TNC, PRDX4, GADD45G, PLCH2, C5AR1, DYNC1I2, TLR2, CXCL8, CARD9, CCR1, MIR22, CD68,
PPBP, GCLM, GNG8, NCAM1, CTLA4, CD58, TACR2, IL6, FBLN1, ELOVL6, PDE4A, FN1, CLOCK, IRF1, VIP, CD3D, SLC16A4, INTS11, NLRP3, LSS, IL18BP, TYROBP, MMP9, SPSB1, AGPS,
ALB, IL12B, TMSB4X, POMC, TRAC, CLEC4C, CCR8, TBX21, PCLAF, PDCL, MMP2, ATP12A, ATP4A, PTGS2
